Organism: Mus musculus
Source: Alliance of Genome Resources disease annotations
Evidence codes: IEA electronic annotation

Associated genes (1):
- Nos1ap (nitric oxide synthase 1 (neuronal) adaptor protein): implicated via orthology, IEA based on NOS1AP (Hsa)

Disease: nephrotic syndrome type 22
A familial nephrotic syndrome characterized by onset of progressive kidney dysfunction in infancy, edema, hypoproteinemia, proteinuria, microscopic hematuria, effacement of the podocyte foot processes, glomerulosclerosis, and thickening of the glomerular basement membrane that has material basis in homozygous or compound heterozygous mutation in the NOS1AP gene on chromosome 1q23.3.
Identifier: DOID:0112268
Synonyms: NOS1AP-RELATED CONDITION; NPHS22
Parent terms: is a autosomal recessive disease; is a familial nephrotic syndrome
